Organism: Homo sapiens
Source: Harmonizome dataset GO Biological Process Annotations 2015
Set type: biological process

Genes (14):
- USB1 (U6 snRNA biogenesis phosphodiesterase 1)
- ERI1 (exoribonuclease 1)
- ELAC1 (elaC ribonuclease Z 1)
- EXOSC3 (exosome component 3)
- FBL (fibrillarin rRNA 2'-O-methyltransferase)
- DKC1 (dyskerin pseudouridine synthase 1)
- EXOSC2 (exosome component 2)
- PTCD1 (pentatricopeptide repeat domain 1)
- RPSA (ribosomal protein SA)
- TRNT1 (tRNA nucleotidyl transferase 1)
- RPS21 (ribosomal protein S21)
- INTS1 (integrator complex subunit 1)
- ELAC2 (elaC ribonuclease Z 2)
- ERI3 (ERI1 exoribonuclease family member 3)

Gene set: ncrna 3'-end processing
Any process involved in forming the mature 3' end of a non-coding RNA molecule. (Gene Ontology, GO_0043628)
Link: http://amigo.geneontology.org/amigo/term/GO:0043628
